Organism: Mus musculus
Source: Rat Genome Database disease ontology annotations
Further genes annotated only to more specific terms: 1082
Evidence codes: IDA direct assay; IGI genetic interaction; IMP mutant phenotype; ISO sequence orthology

Genes annotated directly (23):
- Agt (angiotensinogen): ISO from CTD PMID:25807386
- Anks6 (ankyrin repeat and sterile alpha motif domain containing 6): ISO from CTD PMID:23793029
- Ece1 (endothelin converting enzyme 1): IMP PMID:9649553
- Edn1 (endothelin 1): ISO from CTD PMID:20707411
- Ednra (endothelin receptor type A): IMP PMID:9649553
- Eya1 (EYA transcriptional coactivator and phosphatase 1): IGI PMID:21364285
- Fgf8 (fibroblast growth factor 8): ISO from CTD PMID:16720880
- Foxc2 (forkhead box C2): ISO from CTD PMID:9409679
- Gata2 (GATA binding protein 2): ISO from CTD PMID:20707411
- Gata6 (GATA binding protein 6): ISO from ClinVar PMID:24385578
- Gpx1 (glutathione peroxidase 1): ISO PMID:16844917
- Map2k1 (mitogen-activated protein kinase kinase 1): susceptibility, ISO PMID:16439621
- Map3k7 (mitogen-activated protein kinase kinase kinase 7): ISO from ClinVar
- Mefv (Mediterranean fever): ISO from ClinVar PMID:10090880
- Nos2 (nitric oxide synthase 2, inducible): ISO from CTD PMID:19587355
- Pik3ca (phosphatidylinositol-4,5-bisphosphate 3-kinase catalytic subunit alpha): ISO from ClinVar PMID:15016963
- Puf60 (poly-U binding splicing factor 60): ISO from ClinVar PMID:27804958
- Srf (serum response factor): IDA PMID:15569937
- Stra6 (stimulated by retinoic acid gene 6): ISO from CTD PMID:18316031
- Tbx1 (T-box 1): IGI PMID:21364285
- Tek (TEK receptor tyrosine kinase): ISO from ClinVar PMID:19079259
- Zic3 (zinc finger protein of the cerebellum 3): ISO PMID:9354794
- Zswim6 (zinc finger SWIM-type containing 6): ISO from ClinVar PMID:25105228

Disease: Cardiovascular Abnormalities
Congenital, inherited, or acquired anomalies of the CARDIOVASCULAR SYSTEM, including the HEART and BLOOD VESSELS.
Identifier: DOID:9002682
Synonyms: Cardiovascular Abnormality
Parent terms: is a cardiovascular system disease; is a Congenital Abnormalities
Child terms with annotated genes: immunodeficiency 90 (1); congenital heart disease (1027); Vascular Malformations (143); Atelis syndrome 2 (1)
